microRNA set: cell cycle G2/M phase transition
Species: Mus musculus
Database: miEAA, miRPathDB GO Biological process mature

microRNAs (5):
- mmu-miR-1a-3p
- mmu-miR-206-3p
- mmu-miR-509-5p
- mmu-miR-713
- mmu-miR-222-3p
